Organism: Saccharomyces cerevisiae S288C
Source: Saccharomyces Genome Database phenotype annotations

Genes whose perturbation gives this phenotype (2):
- MEH1 (Meh1p): null, classical genetics, high pressure (25MPa), uptake of lysine at atmospheric pressure was significantly diminished in the null mutant after incub PMID:18245339; null, classical genetics, reduced temperature (15°C), uptake of lysine at 24 deg C. was significantly diminished in the null mutant after release from low PMID:18245339
- GTR1 (Rag GTPase GTR1): null, classical genetics, high pressure (25MPa), uptake of lysine at atmospheric pressure was significantly diminished in the null mutant after incub PMID:18245339; null, classical genetics, reduced temperature (15°C), uptake of lysine at 24 deg C. was significantly diminished in the null mutant after release from low PMID:18245339

Phenotype: nutrient uptake: decreased rate (lysine)
Parent terms: is a nutrient uptake: decreased rate
